PD229960
Homo sapiens, Probes & Drugs

Targets (10):
- HIF1A (hypoxia inducible factor 1 subunit alpha): biochemical pActivity 5.7
- ALDH1A1 (aldehyde dehydrogenase 1 family member A1): biochemical pActivity 4.8
- NPSR1 (neuropeptide S receptor 1): biochemical pActivity 5.2
- KMT2A (lysine methyltransferase 2A): biochemical pActivity 4.45
- KDM4E (lysine demethylase 4E): biochemical pActivity 4.45
- GLA (galactosidase alpha): biochemical pActivity 4.4
- HTT (huntingtin): biochemical pActivity 5.0
- HPGD (15-hydroxyprostaglandin dehydrogenase): biochemical pActivity 4.85
- MEN1 (menin 1): biochemical pActivity 4.45
- POLB (DNA polymerase beta): biochemical pActivity 4.9
